Organism: Homo sapiens
Source: Harmonizome dataset Reactome Pathways 2024
Set type: pathway
Association: protein-pathway associations from curated pathways
Measurement: association by literature curation

Genes (42):
- ADCY1 (adenylate cyclase 1)
- ADCY2 (adenylate cyclase 2)
- ADCY3 (adenylate cyclase 3)
- ADCY4 (adenylate cyclase 4)
- ADCY5 (adenylate cyclase 5)
- ADCY6 (adenylate cyclase 6)
- ADCY7 (adenylate cyclase 7)
- ADCY8 (adenylate cyclase 8)
- ADCY9 (adenylate cyclase 9)
- AHCYL1 (adenosylhomocysteinase like 1)
- CALM1 (calmodulin 1)
- CD247 (CD247 molecule)
- CD3G (CD3 gamma subunit of T-cell receptor complex)
- CREB1 (cAMP responsive element binding protein 1)
- FCGR1A (Fc gamma receptor Ia)
- FCGR2A (Fc gamma receptor IIa)
- FCGR3A (Fc gamma receptor IIIa)
- FGR (FGR proto-oncogene, Src family tyrosine kinase)
- FYN (FYN proto-oncogene, Src family tyrosine kinase)
- HCK (HCK proto-oncogene, Src family tyrosine kinase)
- IGH (immunoglobulin heavy locus)
- IGL (immunoglobulin lambda locus)
- IGLL5 (immunoglobulin lambda like polypeptide 5)
- IL10 (interleukin 10)
- ITPR1 (inositol 1,4,5-trisphosphate receptor type 1)
- ITPR2 (inositol 1,4,5-trisphosphate receptor type 2)
- ITPR3 (inositol 1,4,5-trisphosphate receptor type 3)
- LOC102723407 (immunoglobulin heavy variable 4-38-2-like)
- LYN (LYN proto-oncogene, Src family tyrosine kinase)
- PLCG1 (phospholipase C gamma 1)
- PLCG2 (phospholipase C gamma 2)
- PRKACA (protein kinase cAMP-activated catalytic subunit alpha)
- PRKACB (protein kinase cAMP-activated catalytic subunit beta)
- PRKACG (protein kinase cAMP-activated catalytic subunit gamma)
- PRKAR1A (protein kinase cAMP-dependent type I regulatory subunit alpha)
- PRKAR1B (protein kinase cAMP-dependent type I regulatory subunit beta)
- PRKAR2A (protein kinase cAMP-dependent type II regulatory subunit alpha)
- PRKAR2B (protein kinase cAMP-dependent type II regulatory subunit beta)
- PRKX (protein kinase cAMP-dependent X-linked catalytic subunit)
- SRC (SRC proto-oncogene, non-receptor tyrosine kinase)
- SYK (spleen associated tyrosine kinase)
- YES1 (YES proto-oncogene 1, Src family tyrosine kinase)

Set: FCGR3A-mediated IL10 synthesis
Link: https://reactome.org/PathwayBrowser/#/R-HSA-9664323
